# churg-strauss syndrome

Organism: Homo sapiens
Source: Harmonizome dataset DISEASES Text-mining Gene-Disease Association Evidence Scores
Set type: disease
Association: gene-disease associations from automated text-mining of biomedical literature
Measurement: association by text-mining

A vasculitits that is systemic vasculitis realized as blood vessel inflammation and has_symptom asthma along with hay fever, rash and gastrointestinal bleeding. (Human Disease Ontology, DOID_3049)

Genes (67):
PRTN3, MPO, IL5, RNASE3, CYCS, RNASE2, BPI, CTSG, BCL2L13, BNIPL, FLNC, CCL17, COTL1, SSRP1, LTF, HLA-DRB4, FCGR3B, SLC71A1, CRADD, BCAP31, SIGLEC8, FIP1L1, CRP, EPX, IFNA1,
CD4, RNF19B, IL17RB, CD226, RXRB, THBD, TNFRSF1B, HLA-DPB1, GHSR, NLRP7, IKBKE, IL2RA, GATA3, LAMP2, CD79A, PYCARD, HMGB1, CCL22, FOXP3, CHPF, CCL26, PCYT1A, RING1, PPIG, KLRK1,
DDR1, PSAP, PLAUR, F2, HLA-DRB1, FGR, STAT6, TGFB2, PTGDR2, CTLA4, ICAM1, MS4A2, TNF, SELE, CCL7, TGFB1, NOD1
